Relations of Homo sapiens CCDC146 in curated interaction databases, through Pathway Commons

CCDC146 interacts with AKAP9 (IntAct/BioGRID) [PMID 32296183]; ARL14 (BioGRID) [PMID 35844135]; BLOC1S2 (IntAct/BioGRID) [PMID 32296183]; CBY2 (IntAct/BioGRID) [PMID 25416956, 32296183]; CCDC136 (IntAct/BioGRID) [PMID 25416956, 32296183]; CCDC197 (IntAct/BioGRID) [PMID 32296183]; CCNDBP1 (IntAct/BioGRID) [PMID 25416956, 32296183]; CDR2 (IntAct/BioGRID) [PMID 32296183]; CDR2L (IntAct/BioGRID) [PMID 32296183]; CENPH (IntAct/BioGRID) [PMID 32296183]; CEP170P1 (IntAct/BioGRID) [PMID 25416956]; CEP44 (IntAct/BioGRID) [PMID 25416956, 32296183]; CFTR (IntAct) [PMID 35156780]; CPNE3 (IntAct/BioGRID) [PMID 30021884]; CUL1 (IntAct/BioGRID) [PMID 21145461]; DTNBP1 (IntAct/BioGRID) [PMID 25416956]; ECHS1 (BioGRID) [PMID 28878358]; EGFR (BioGRID) [PMID 28065597]; EXOC1 (IntAct) [PMID 31413325]; FBL (IntAct/BioGRID) [PMID 30021884]; FSD2 (IntAct/BioGRID) [PMID 32296183]; GAS8 (IntAct/BioGRID) [PMID 32296183]; GMNN (IntAct/BioGRID) [PMID 25416956, 26186194, 28514442, 31515488, 32296183, 33961781]; GOLGA2 (IntAct/BioGRID) [PMID 25416956]; GOLGA6L9 (IntAct/BioGRID) [PMID 32296183].
CCDC146 interacts with GPRASP2 (IntAct/BioGRID) [PMID 32296183]; GRAMD4 (IntAct/BioGRID) [PMID 32296183]; H1-2 (IntAct/BioGRID) [PMID 30021884]; HSF2BP (IntAct/BioGRID) [PMID 32296183]; INSYN1 (IntAct/BioGRID) [PMID 32296183]; KIFC3 (IntAct/BioGRID) [PMID 32296183]; KRT16 (IntAct/BioGRID) [PMID 32296183]; KRT18 (IntAct/BioGRID) [PMID 25416956]; KRT19 (IntAct/BioGRID) [PMID 25416956]; KRT24 (IntAct/BioGRID) [PMID 32296183]; KRT26 (IntAct/BioGRID) [PMID 32296183]; KRT27 (IntAct/BioGRID) [PMID 32296183]; KRT31 (IntAct/BioGRID) [PMID 32296183]; KRT34 (IntAct/BioGRID) [PMID 32296183]; KRT38 (IntAct/BioGRID) [PMID 25416956, 29892012, 32296183]; KRT40 (IntAct/BioGRID) [PMID 25416956]; KRT86 (IntAct/BioGRID) [PMID 32296183]; LHX3 (IntAct/BioGRID) [PMID 32296183]; MAGEA11 (IntAct/BioGRID) [PMID 25416956, 32296183]; MAGEA6 (IntAct/BioGRID) [PMID 25416956, 32296183]; MCC (IntAct/BioGRID) [PMID 32296183]; MED4 (IntAct/BioGRID) [PMID 25416956]; MIPOL1 (IntAct/BioGRID) [PMID 32296183]; MRFAP1 (IntAct/BioGRID) [PMID 32296183]; MTUS2 (IntAct/BioGRID) [PMID 25416956, 32296183].
CCDC146 interacts with N4BP3 (IntAct/BioGRID) [PMID 32296183]; NAP1L2 (IntAct/BioGRID) [PMID 32296183]; NECAB2 (IntAct/BioGRID) [PMID 25416956, 32296183]; NINL (IntAct/BioGRID) [PMID 25416956]; NUP62 (IntAct/BioGRID) [PMID 25416956, 32296183]; PDE4DIP (IntAct/BioGRID) [PMID 25416956, 32296183]; PLEKHF2 (IntAct/BioGRID) [PMID 32296183]; PNMA1 (IntAct/BioGRID) [PMID 25416956]; PPP2R3C (IntAct/BioGRID) [PMID 32296183]; PROSER3 (IntAct/BioGRID) [PMID 32296183]; PSMC6 (IntAct/BioGRID) [PMID 25416956]; RAB3IP (IntAct/BioGRID) [PMID 26186194, 28514442, 33961781]; RINT1 (IntAct/BioGRID) [PMID 25416956]; RNF40 (IntAct/BioGRID) [PMID 25416956]; RPGRIP1 (IntAct/BioGRID) [PMID 25416956]; SH3BP1 (IntAct/BioGRID) [PMID 32296183]; SYCE1L (BioGRID) [PMID 32296183]; TEPSIN (IntAct/BioGRID) [PMID 32296183]; TFIP11 (IntAct/BioGRID) [PMID 25416956, 32296183]; THOC7 (IntAct/BioGRID) [PMID 32296183]; TNR (IntAct/BioGRID) [PMID 25416956]; TPM3 (BioGRID) [PMID 25416956]; TRAF1 (IntAct/BioGRID) [PMID 21516116, 25416956]; TRIM23 (IntAct/BioGRID) [PMID 25416956]; TRIM54 (IntAct/BioGRID) [PMID 25416956, 32296183].
CCDC146 interacts with TRIML2 (IntAct/BioGRID) [PMID 32296183]; TSC22D4 (IntAct/BioGRID) [PMID 25416956]; TXLNA (IntAct/BioGRID) [PMID 30886144, 32296183]; USHBP1 (IntAct/BioGRID) [PMID 25416956, 32296183]; VPS28 (IntAct/BioGRID) [PMID 32296183]; VPS52 (IntAct/BioGRID) [PMID 25416956, 32296183].